Longevity regulating pathway
Rattus norvegicus, miEAA, KEGG mature

microRNAs (26):
rno-let-7a-5p rno-miR-1-3p rno-miR-132-3p rno-miR-138-5p rno-miR-139-5p rno-miR-140-5p rno-miR-145-5p rno-miR-146a-5p rno-miR-181a-5p rno-miR-19b-3p rno-miR-200a-3p rno-miR-206-3p rno-miR-21-5p rno-miR-212-3p rno-miR-27a-5p rno-miR-29a-3p rno-miR-30a-5p rno-miR-30b-5p rno-miR-30c-1-3p rno-miR-30c-5p rno-miR-320-3p rno-miR-34a-5p rno-miR-378a-3p rno-miR-384-5p rno-miR-93-5p
rno-miR-9a-5p
